# Short distal phalanx of hallux

Organism: Homo sapiens
Source: Human Phenotype Ontology gene annotations

Underdevelopment (hypoplasia) of the distal phalanx of big toe.

Genes with this phenotype in their diseases (1):
- HOXA13 (homeobox A13): hand-foot-genital syndrome (OMIM:140000, 1/1)

Identifier: HP:0010103
Synonyms: Hypoplastic/small distal phalanx of the hallux; Small distal phalanx of big toe; Small distal phalanx of hallux; Small outermost bone of big toe
Parent terms: is a Aplasia/Hypoplasia of the distal phalanx of the hallux; is a Short phalanx of hallux
